Disease: autosomal recessive spinocerebellar ataxia 24
Species: Homo sapiens
Database: Alliance of Genome Resources disease annotations
Description: An autosomal recessive cerebellar ataxia that has material basis in homozygous or compound heterozygous mutation in the UBA5 gene on chromosome 3q22.1.
Identifier: DOID:0111615
Synonyms: SCAR24
Parent terms: is a autosomal recessive cerebellar ataxia
Evidence codes: IAGP association of genotype and phenotype; IEA electronic annotation

Associated genes (1):
- UBA5 (ubiquitin like modifier activating enzyme 5): implicated via orthology, IEA based on Uba5 (Dme) | implicated, IAGP
